# cerebellum

Organism: Sus scrofa
Source: TISSUES (Jensen lab), knowledge channel; confidence from 1 to 5
Aspect: BrendaTissueOBO

A large dorsally projecting part of the brain concerned especially with the coordination of muscles and the maintenance of bodily equilibrium, situated between the brain stem and the back of the cerebrum , and formed in humans of two lateral lobes and a median lobe.

Genes annotated directly (1):
- PAEP (progestagen associated endometrial protein): confidence 4, UniProtKB-RC

Further genes annotated to more specific terms (12):
FSHB, UBA6, MTNR1A, PCSK2, LHX3, GH1, GHRHR, SCG5, FOS, AR, POU1F1, PROP1

Identifier: BTO:0000232
Parent terms: part of metencephalon
Child terms with annotated genes: hypophysis (12)
